Organism: Danio rerio
Source: Gene Ontology annotations
Aspect: molecular function
Evidence codes: IEA electronic annotation; ISS sequence or structural similarity

Genes annotated directly (1):
- nit2 (nitrilase family, member 2): enables, ISS; IEA

GO term: 2-oxoglutaramate amidase activity
Catalysis of the reaction: 2-oxoglutaramate + H2O = 2-oxoglutarate + NH3.
Identifier: GO:0106008
Parent terms: is a omega-amidase activity
